GO term: cholesterol 25-hydroxylase activity
Species: Gallus gallus
Database: Gene Ontology annotations
Description: Catalysis of the reaction: AH2 + cholesterol + O2 = 25-hydroxycholesterol + A + H2O.
Identifier: GO:0001567
Parent terms: is a steroid hydroxylase activity; is a oxidoreductase activity, acting on paired donors, with incorporation or reduction of molecular oxygen
Aspect: molecular function
Evidence codes: IBA biological aspect of ancestor; IEA electronic annotation

Genes annotated directly (1):
- CH25H (cholesterol 25-hydroxylase): enables, IBA; IEA
